GO term: positive regulation of dopamine metabolic process
Species: Canis lupus familiaris
Database: Gene Ontology annotations
Description: Any process that activates or increases the frequency, rate or extent of the chemical reactions and pathways involving dopamine.
Identifier: GO:0045964
Synonyms: positive regulation of dopamine metabolism; up regulation of dopamine metabolic process; up-regulation of dopamine metabolic process; upregulation of dopamine metabolic process
Parent terms: is a positive regulation of amine metabolic process; is a regulation of dopamine metabolic process
Regulates: positively regulates dopamine metabolic process
Aspect: biological process
Evidence codes: ISS sequence or structural similarity

Genes annotated directly (1):
- HPRT1 (hypoxanthine phosphoribosyltransferase 1): involved in, ISS
